Transcription factor: ZNF296 (zinc finger protein 296)
Species: Homo sapiens
Database: ChEA3 tissue library, other lower GI
Content: genes co-expressed with the factor in samples of this tissue

Co-expressed genes (300):
SLC25A10, RBBP8NL, CAMP, AC138645.2, TMSB4XP2, FXYD4, MAP2K3, CRB3, SLC33A2, TM7SF2, TEDC1, CBLC, ANO7L1, SCGB1D2, RP5-994D16.12, PRR5-ARHGAP8, SLC7A4, ELMO3, OR7C1, RPL3P7, THEM6, KRT18P47, EIF4EP2, SYT12, KRT8P49,
LRRC26, GAPDHP29, RP1-102E24.6, KIF17, MTND4P35, FKBP4P6, IGKV1D-42, AC104076.2, ABCD1P2, HNRNPA3P5, CAPZA3, RP11-512M8.5, SLC25A48, RP11-2H8.3, RPL29P22, AC013262.1, OOEP, YWHAZP7, MT1X, KRT8P1, OCIAD2, SMIM5, KRT18P3, SELENOO, RASSF7,
FOLR1, RABEP2, AC112497.1, EEF1DP2, ARPC5L, TP53I3, ABRACL, BASP1P1, DUOXA1, PSMC1P2, SPHK1, SPHK2, VAMP8, TNK1, SLC25A38, ARRDC1, RPL12P33, ALDH3B2, FRAT2, PCYT2, EXD3, CC2D1A, CYB5A, LRRC24, RP11-144L1.8,
SCGB1D4, HDHD3, FASTK, FBXL15, KRT19, METTL25B, KAZALD1, PPP1R16A, CYSTM1, ZNF787, CST1, EML2, SLC43A1, TRAPPC2B, MTCO3P13, SIRT7, RIPK3, INPP5K, VGLL1, LKAAEAR1, POU5F1P5, CNFN, BRF1, MT1F, NFKBIE,
TAF6L, CPTP, LRRC75B, CFAP100, TRPM4, AP1M2, TOR2A, DOHH, PMS2P10, MPP4, AL358852.1, ECHS1, DEGS2, PINX1, CBR3, RP11-244J10.1, SNX24, LLGL2, DRD2, FRG1JP, ASPSCR1, CREB3L1, MT1E, ARSA, RNF208,
PRR7, PTK6, STXBP2, CXCL17, SLC39A4, HSD17B2, HES6, CDH18, FREY1, ZNF528, SLC66A1, SCGB2A1, KRT12, PKP3, RPL35P4, SLC67A1, PDE9A, ENTPD2, AC009299.5, GGT1, SLC16A13, TOP6BL, GP2, WDR25, KB-1980E6.2,
PRB3, WASH7P, POLRMT, KRT8P37, KRTCAP3, RP11-110J1.2, RPL21P39, KRT8, ZDHHC11, PEBP1, ETV2, HAGH, CEMP1, TSEN54, RP3-378P9.2, CRACR2B, HOXC4, HES7, RP11-231P20.2, BAIAP2L2, NALF2, MTND1P22, RAB25, RNASET2, MTCO3P21,
POLR2J4, ABCG1, IQCN, SLC46A2, SH3GLB2, NOXA1, TMUB1, SMIM22, SCRN2, LCN12, HOXB5, ANGPTL4, NR2F6, PAK4, DHRSX, WASH3P, WDR13, CITED4, ATG4B, LENG9, DPPA2P4, PPP1R26, ARIH2OS, ADCK5, BAIAP2,
TAF10, INHA, MPND, IL19, ANKRD9, PDLIM1P4, SERPINA4, TJP3, RP11-546M4.1, H4C12, ZSWIM4, RAB20, OCEL1, RAB26, ZFYVE19, AC145212.2, CCDC62, HID1, PNPLA2, NAPRT, PTPN6, UCKL1, PSMD8P1, AGMAT, CR1L,
RP3-454G6.2, SYT8, TRIM16, TRABD, PRR5, ADAMTS13, RP11-371E8.4, RNF125, RP1-140J1.4, SLC35G6, SPATA2L, HSPB9, PIR, MT1A, EIF4A1P2, GALE, TST, EBP, PRSS8, GPT, TIMCC, RNF126, MROH1, DYNC1I1, MTND6P22,
UBE2J2, CAPN10, KRTAP9-1, DLX5, DEFB118, ADAMTS8, HIP1R, ZNF750, RNF183, MIGA2, MKRN2OS, PTMAP1, GDI2P2, SCGB1D1, ZBTB7C, RP11-163O19.11, SLC16A5, RP11-609L3.1, VPS37B, TBP, HOXB1, RILP, GRAP, FBXO6, NOP10,
RPS3AP41, UBALD2, COX6B2, TSC2, FBXL6, RP11-460N20.4, WWC1, COMTD1, LDHD, ATP6V1G1, CD82, EXOC5P1, ATOSB, TRIM75, ACADS, RP11-613M10.9, HMGB1P29, RP11-685B14.1, SDF2L1, MTND4LP5, SSC4D, FAHD2A, PEBP4, MTND4P29, RPS18P1
